# mitochondrial envelope

Organism: Aspergillus nidulans FGSC A4
Source: Gene Ontology annotations
Aspect: cellular component
Evidence codes: IBA biological aspect of ancestor; IEA electronic annotation

The double lipid bilayer enclosing the mitochondrion and separating its contents from the cell cytoplasm; includes the intermembrane space.

Genes annotated directly (3):
- ANIA_05356 (carnitine:acyl carnitine antiporter): is active in, IBA
- ANIA_06032 (trifunctional dihydropteroate synthetase/dihydrohydroxymethylpterin pyrophosphokinase/dihydroneopterin aldolase FOL1): is active in, IBA
- ANIA_06540 (Pet127 family protein): is active in, IBA

Genes annotated directly: located in, IEA (5):
- ANIA_11107 (CorA family magnesium transporter)
- ANIA_00896 (CybS family protein)
- ANIA_06297 (cytochrome c oxidase assembly protein)
- amcA (protein amc-1)
- cox5b (cytochrome c oxidase subunit IV)

Further genes annotated to more specific terms (285):
ANIA_09405, cox15, alxA, ANIA_06279, cox16, ANIA_10018, ANIA_10249, ANIA_07629, ANIA_03467, sdh2, ANIA_05801, tim50, ANIA_11304, ANIA_08059, atp23, ANIA_07047, ANIA_07360, ANIA_04295, ANIA_08248, ANIA_04402, ANIA_01523, ANIA_01917, ANIA_04403, ANIA_04309, ANIA_08959,
ANIA_04387, cdc48, ccp1, cycA, pam18, ANIA_04955, ANIA_10525, ANIA_10445, ANID_20005, npl4, mmm1, ANIA_10340, ANIA_07549, cprA, ANIA_08793, ANIA_08874, ANID_20012, ANIA_01063, rcf1, ANIA_06631, ANIA_01743, ANIA_06690, atp8, ANIA_03657, ANIA_02414,
ANIA_10568, ANID_20017, ANIA_01022, ANIA_11317, ANIA_02173, tim21, ANIA_02590, ANIA_05597, ANIA_00043, tim44, ANIA_04753, yme2, ANIA_05103, ANIA_06287, ANID_20019, ANIA_07561, ANIA_11377, ANIA_05670, cox23, ANIA_11041, ANIA_08785, ANIA_01066, mia40, AN3663, ANIA_10823,
ANIA_06841, ANIA_07826, ANIA_10172, ANIA_08920, ANIA_03131, ANIA_02021, ANIA_02260, coq4, ANIA_07233, ANIA_03223, ANIA_02977, ANIA_06375, ANIA_08763, ANIA_02939, ANIA_11347, ANIA_07671, ANIA_04386, ANIA_05146, tim13, ANIA_04415, tpc1, ANIA_03862, ANIA_04307, hxkA, ANIA_11543,
ANIA_00066, ANIA_05909, ANIA_03738, cbp4, hsp60, ANIA_04842, ANIA_04255, atp4, ANIA_01269, atp25, cym1, ANIA_11487, mrsA, ANIA_03840, ANIA_02185, ANIA_04714, ANIA_10718, tim10, ANID_20011, ANIA_00630, swoH, ANIA_09118, ANIA_08762, ANIA_03430, ANIA_02916,
fis1, tom40, ANIA_11303, ANIA_00403, ANIA_10983, adk1, aim24, ANIA_06254, ANIA_02720, ANIA_10569, ANIA_05298, ANIA_00257, atm1, ANIA_00657, ANIA_01347, ANIA_06557, ANIA_05971, ANIA_03803, ANIA_00559, COQ6, mcr1, ANIA_10782, ANIA_05969, ANIA_00861, ANIA_04388,
fmp52, ANIA_04250, ANIA_03412, ANIA_06348, ANIA_00910, rip1, ANIA_01850, ANIA_05132, ANIA_07029, ANIA_05497, ANIA_02991, ANIA_03655, ANIA_00716, ANIA_11499, ANIA_11136, ANIA_07497, ANIA_06593, ANIA_05588, ANIA_07304, ANIA_10159, grpE, ANIA_00836, ANIA_06255, ANIA_06386, mic60,
ANIA_06073, ANIA_05008, cbr1, ANIA_00394, ANIA_10626, mdmB, ANIA_10032, ANIA_07287, ausN, ANIA_03927, ANIA_10609, mdm12, ANIA_09315, ANIA_07724, ANIA_05629, ANIA_00870, ANIA_04046, ANIA_07500, ANIA_04977, ANIA_11278, ANIA_06263, ANIA_04162, ANIA_06087, pam17, ANIA_00943,
ptcF, ANIA_10828, ANIA_00252, ANIA_03149, ANIA_00346, ANIA_10178, she9, ANIA_01892, bna4, cox10, mdv1, ANIA_00309, ANIA_03901, ANIA_10622, ANIA_10553, ANIA_01372, dre2, ANIA_04557, ANIA_03926, ANIA_02261, ANIA_10585, ANIA_10847, ANID_20000, tom70, ANIA_01093,
ANIA_10879, ANIA_08273, COQ7, ANIA_03027, ANID_20018, ANIA_03461, sam50, ANIA_00357, ANIA_08229, ANIA_00795, ANIA_04633, ANIA_04508, ANIA_10686, atp9, ANIA_03922, ANIA_01230, ANIA_04424, ANID_20010, ANIA_02180, ANIA_10391, ANIA_06897, ANID_20008, phb1, lbsA, ANIA_01999,
ANIA_10250, mdm34, tim9, ANIA_03068, ANIA_03011, gem1, AN8690, ANID_20001, ANIA_02316, ANIA_10453, ANIA_08118, ANID_20014, ANIA_03228, ANIA_05579, ANIA_01105, cysF, ANIA_03462, ANIA_02638, ANIA_04352, ANIA_05724, choC, ANIA_08525, pam16, guf1, ANIA_06397,
ANIA_07984, ANID_20007, ANIA_11137, ANIA_04064, ANIA_00190, ANIA_07752, ANIA_05786, ANID_20004, hem14, ANIA_04863

Identifier: GO:0005740
Parent terms: is a organelle envelope; part of mitochondrion
Child terms with annotated genes: mitochondrial permeability transition pore complex (1); mitochondrial intermembrane space (33); mitochondrial membrane (268)
